NK T cell lineage commitment
Homo sapiens, Gene Ontology annotations

The process in which a pro-T cell becomes committed to becoming an NK T cell.

Identifier: GO:0002364
Synonyms: natural killer T lymphocyte lineage commitment; natural killer T-cell lineage commitment; natural killer T-lymphocyte lineage commitment; NK T lymphocyte lineage commitment; NK T-cell lineage commitment; NK T-lymphocyte lineage commitment
Parent terms: is a alpha-beta T cell lineage commitment; part of NK T cell differentiation
Aspect: biological process
Evidence codes: IEA electronic annotation; ISS sequence or structural similarity

Genes annotated directly (1):
- TOX (thymocyte selection associated high mobility group box): involved in, ISS; IEA
